Organism: Mus musculus
Source: singleCellBase
Tissue: Olfactory epithelia

Markers, PMID 30482691 (1):
Ascl1

Markers, PMID 30482691 (3):
- Krt14 (keratin 14)
- Krt5 (keratin 5)
- Trp63 (transformation related protein 63)

Cell type: Basal cells, Olfactory epithelia
Subtypes: Globose basal cell; Horizontal basal cells
Papers: A Population of Navigator Neurons Is Essential for Olfactory Map Formation during the Critical Period
